Phenotype: Absent Achilles reflex
Species: Homo sapiens
Database: Human Phenotype Ontology gene annotations
Description: Absence of the Achilles reflex (also known as the ankle jerk reflex), which can normally be elicited by tapping the tendon is tapped while the foot is dorsiflexed.
Identifier: HP:0003438
Synonyms: Absent ankle reflexes
Parent terms: is a Decreased/absent ankle reflexes

Genes with this phenotype in their diseases (55):
- HARS1 (histidyl-tRNA synthetase 1): Autosomal dominant Charcot-Marie-Tooth disease type 2W (ORPHA:488333, occasional); autosomal dominant Charcot-Marie-Tooth disease type 2W (OMIM:616625)
- SQSTM1 (sequestosome 1): distal myopathy with rimmed vacuoles (OMIM:617158)
- HSPB8 (heat shock protein family B (small) member 8): myopathy, myofibrillar, 13, with rimmed vacuoles (OMIM:621078, 2/2)
- SCO2 (synthesis of cytochrome C oxidase 2): cardioencephalomyopathy, fatal infantile, due to cytochrome c oxidase deficiency 1 (OMIM:604377, 5/7)
- POLG (DNA polymerase gamma, catalytic subunit): Autosomal dominant progressive external ophthalmoplegia (ORPHA:254892, very rare); sensory ataxic neuropathy, dysarthria, and ophthalmoparesis (OMIM:607459, 1/7)
- HSPB3 (heat shock protein family B (small) member 3): neuronopathy, distal hereditary motor, type 2C (OMIM:613376, 2/2)
- MMADHC (metabolism of cobalamin associated D): Homocystinuria-megaloblastic anemia cblD type (OMIM:620952, 1/1)
- CCDC47 (coiled-coil domain containing 47): trichohepatoneurodevelopmental syndrome (OMIM:618268, 2/4)
- XK (X-linked Kx blood group antigen, Kell and VPS13A binding protein): XK-related neurodegenerative disease (OMIM:300842, 18/20)
- RTN2 (reticulon 2): neuronopathy, distal hereditary motor, autosomal recessive 11, with spasticity (OMIM:620854, 13/13)
- ARHGAP19 (Rho GTPase activating protein 19): Charcot-Marie-Tooth disease type 2KK (OMIM:621466, 5/5)
- PEX10 (peroxisomal biogenesis factor 10): peroxisome biogenesis disorder 6B (OMIM:614871, 1/2)
- ATXN3 (ataxin 3): Machado-Joseph disease (OMIM:109150)
- SIGMAR1 (sigma receptor chaperone 1): autosomal recessive distal spinal muscular atrophy 2 (OMIM:605726, 3/3)
- SLC25A4 (solute carrier family 25 member 4): Autosomal dominant progressive external ophthalmoplegia (ORPHA:254892, very rare)
- SMN2 (survival of motor neuron 2, centromeric): spinal muscular atrophy, type III (OMIM:253400, 2/2)
- MORC2 (MORC family CW-type zinc finger 2): Charcot-Marie-Tooth disease axonal type 2Z (OMIM:616688, 1/4)
- GNE (glucosamine (UDP-N-acetyl)-2-epimerase/N-acetylmannosamine kinase): GNE myopathy (ORPHA:602, frequent)
- GJB1 (gap junction protein beta 1): Charcot-Marie-Tooth disease X-linked dominant 1 (OMIM:302800, 7/8)
- CADM3 (cell adhesion molecule 3): Charcot-Marie-Tooth disease, axonal, type 2FF (OMIM:619519, 1/4)
- RFC1 (replication factor C subunit 1): cerebellar ataxia with neuropathy and bilateral vestibular areflexia syndrome (OMIM:614575, 15/27)
- REEP1 (receptor accessory protein 1): neuronopathy, distal hereditary motor, type 5B (OMIM:614751, 4/4); spinal muscular atrophy, distal, autosomal recessive, 6 (OMIM:620011, 1/1)
- GNB4 (G protein subunit beta 4): Charcot-Marie-Tooth disease dominant intermediate F (OMIM:615185, 6/7)
- PDK3 (pyruvate dehydrogenase kinase 3): Charcot-Marie-Tooth disease X-linked dominant 6 (OMIM:300905, 3/8); X-linked Charcot-Marie-Tooth disease type 6 (ORPHA:352675, very frequent)
- OPA1 (OPA1 mitochondrial dynamin like GTPase): Autosomal dominant optic atrophy plus syndrome (ORPHA:1215, occasional)
- ARL6IP1 (ARL6 interacting reticulophagy regulator 1): hereditary spastic paraplegia 61 (OMIM:615685, 2/2)
- NDC1 (NDC1 transmembrane nucleoporin): neurodevelopmental disorder with achalasia, polyneuropathy, and alacrima (OMIM:621328, 2/6)
- OPA3 (outer mitochondrial membrane lipid metabolism regulator OPA3): Autosomal dominant optic atrophy and cataract (ORPHA:67036, occasional)
- MRE11 (MRE11 double strand break repair nuclease): Ataxia-telangiectasia-like disorder (ORPHA:251347, frequent); ataxia-telangiectasia-like disorder 1 (OMIM:604391, 1/2)
- KLHL9 (kelch like family member 9): KLHL9-related early-onset distal myopathy (ORPHA:399081, occasional)
- CTSA (cathepsin A): brain small vessel disease 6 with leukoencephalopathy (OMIM:621394, 1/1)
- VPS13A (vacuolar protein sorting 13 homolog A): Choreoacanthocytosis (ORPHA:2388, frequent)
- DYSF (dysferlin): Distal myopathy with anterior tibial onset (ORPHA:178400, occasional)
- RAB7A (RAB7A, member RAS oncogene family): Charcot-Marie-Tooth disease type 2B (OMIM:600882, 1/1)
- WARS1 (tryptophanyl-tRNA synthetase 1): neuronopathy, distal hereditary motor, type 9 (OMIM:617721, 7/7)
- POLG2 (DNA polymerase gamma 2, accessory subunit): Autosomal dominant progressive external ophthalmoplegia (ORPHA:254892, very rare)
- TOR1A (torsin family 1 member A): early-onset generalized limb-onset dystonia (OMIM:128100, 1/1)
- AARS1 (alanyl-tRNA synthetase 1): Charcot-Marie-Tooth disease axonal type 2N (OMIM:613287, 4/7)
- PMP2 (peripheral myelin protein 2): Charcot-Marie-Tooth disease, demyelinating, type 1G (OMIM:618279, 2/3)
- COG8 (component of oligomeric golgi complex 8): COG8-congenital disorder of glycosylation (OMIM:611182, 1/3)
- TWNK (twinkle mtDNA helicase): Autosomal dominant progressive external ophthalmoplegia (ORPHA:254892, very rare); sensory ataxic neuropathy, dysarthria, and ophthalmoparesis (OMIM:607459, 1/7)
- BAG3 (BAG cochaperone 3): autosomal dominant distal hereditary motor neuronopathy 15 (OMIM:621094, 6/7)
- SMN1 (survival of motor neuron 1, telomeric): spinal muscular atrophy, type III (OMIM:253400, 2/2)
- GBE1 (1,4-alpha-glucan branching enzyme 1): adult polyglucosan body disease (OMIM:263570, 6/7)
- PLEKHG4 (pleckstrin homology and RhoGEF domain containing G4): Spinocerebellar ataxia type 4 (ORPHA:98765, very frequent)
- MFN2 (mitofusin 2): Autosomal dominant Charcot-Marie-Tooth disease type 2A2 (ORPHA:99947, very frequent)
- HINT1 (histidine triad nucleotide binding protein 1): Autosomal recessive axonal neuropathy with neuromyotonia (ORPHA:324442, frequent)
- KLC2 (kinesin light chain 2): spastic paraplegia, optic atropy, and neuropathy (OMIM:609541, 14/22)
- VCP (valosin containing protein): Autosomal dominant Charcot-Marie-Tooth disease type 2Y (ORPHA:435387, frequent); Charcot-Marie-Tooth disease type 2Y (OMIM:616687, 5/5)
- MPV17 (mitochondrial inner membrane protein MPV17): mitochondrial DNA depletion syndrome 6 (hepatocerebral type) (OMIM:256810, 3/3)
- COX18 (cytochrome c oxidase assembly factor COX18): Charcot-Marie-tooth disease axonal type 2MM (OMIM:621488, 5/8)
- RRM2B (ribonucleotide reductase regulatory TP53 inducible subunit M2B): Autosomal dominant progressive external ophthalmoplegia (ORPHA:254892, very rare)
- ALDH18A1 (aldehyde dehydrogenase 18 family member A1): Autosomal dominant spastic paraplegia type 9B (ORPHA:447757, occasional); Autosomal recessive spastic paraplegia type 9B (ORPHA:447760, occasional)
- SACS (sacsin molecular chaperone): Charlevoix-Saguenay spastic ataxia (OMIM:270550); Autosomal recessive spastic ataxia of Charlevoix-Saguenay (ORPHA:98, occasional)
- ATP6AP2 (ATPase H+ transporting accessory protein 2): X-linked intellectual disability, Hedera type (ORPHA:93952, occasional)
